# 1-phosphatidyl-1D-myo-inositol 4,5-bisphosphate biosynthetic process (GO:1902635)

Organism: Homo sapiens
Source: miEAA, GO Annotations indirect mature

microRNAs (100):
hsa-miR-367-5p, hsa-miR-20a-5p, hsa-miR-6794-5p, hsa-miR-4668-5p, hsa-miR-1324, hsa-miR-186-5p, hsa-miR-921, hsa-miR-4525, hsa-miR-3137, hsa-miR-4802-5p, hsa-miR-320a-3p, hsa-miR-17-5p, hsa-miR-4668-3p, hsa-miR-4796-3p, hsa-miR-765, hsa-miR-20b-3p, hsa-miR-361-5p, hsa-miR-6515-5p, hsa-miR-5687, hsa-miR-6887-3p, hsa-miR-122-5p, hsa-miR-30b-5p, hsa-miR-188-3p, hsa-miR-1267, hsa-miR-218-5p,
hsa-miR-16-5p, hsa-miR-1185-5p, hsa-miR-3679-5p, hsa-miR-526b-5p, hsa-miR-500a-5p, hsa-miR-548c-3p, hsa-miR-3659, hsa-miR-215-5p, hsa-miR-374a-3p, hsa-miR-671-5p, hsa-miR-5590-5p, hsa-miR-4445-3p, hsa-miR-3120-3p, hsa-miR-4758-5p, hsa-miR-219a-1-3p, hsa-miR-8082, hsa-miR-4716-3p, hsa-miR-451b, hsa-miR-545-3p, hsa-miR-5701, hsa-miR-5010-5p, hsa-miR-6894-5p, hsa-miR-1238-5p, hsa-miR-4534, hsa-miR-561-3p,
hsa-miR-125b-5p, hsa-miR-7109-3p, hsa-miR-99b-5p, hsa-miR-3174, hsa-miR-20b-5p, hsa-miR-7154-3p, hsa-miR-4441, hsa-miR-4443, hsa-miR-4763-3p, hsa-miR-548at-5p, hsa-miR-4731-3p, hsa-miR-877-3p, hsa-miR-4270, hsa-miR-3190-3p, hsa-miR-3617-3p, hsa-miR-93-5p, hsa-miR-5590-3p, hsa-miR-6729-3p, hsa-miR-4684-3p, hsa-miR-5193, hsa-miR-519d-3p, hsa-miR-4683, hsa-miR-340-5p, hsa-miR-106b-5p, hsa-miR-142-5p,
hsa-miR-4667-3p, hsa-miR-574-5p, hsa-miR-5000-5p, hsa-miR-425-5p, hsa-miR-766-5p, hsa-miR-101-5p, hsa-miR-548az-5p, hsa-miR-6881-3p, hsa-miR-571, hsa-miR-501-5p, hsa-miR-6515-3p, hsa-miR-5690, hsa-miR-4658, hsa-miR-6790-5p, hsa-miR-101-3p, hsa-miR-548t-5p, hsa-miR-193b-3p, hsa-miR-6754-5p, hsa-miR-548al, hsa-miR-1207-5p, hsa-miR-4801, hsa-miR-6079, hsa-miR-192-5p, hsa-miR-6828-5p, hsa-miR-6760-5p
